thiol oxidase activity (GO:0016972)
Mus musculus, miEAA, GO Annotations indirect mature

microRNAs (3):
- mmu-miR-15a-5p
- mmu-miR-26a-5p
- mmu-miR-7b-5p
